Relations of Homo sapiens HAPSTR1 in MSigDB transcription factor motif sets, through Pathway Commons

HAPSTR1 has its expression controlled by ARNT; E2F1; EBF2; GCM1; GTF3A; MAX; MYC; NRF1; SP1; SRF; YY1.